# IFIT3

Organism: Homo sapiens
Source: miEAA, NPInter mature

microRNAs (16):
hsa-miR-4270, hsa-miR-3163, hsa-miR-3118, hsa-miR-34b-3p, hsa-miR-29b-2-5p, hsa-miR-323a-3p, hsa-miR-320e, hsa-miR-143-3p, hsa-miR-449c-3p, hsa-miR-149-3p, hsa-miR-29c-3p, hsa-miR-1207-3p, hsa-miR-3180-3p, hsa-miR-876-3p, hsa-miR-4299, hsa-miR-1321
